# male semi-fertile

Organism: Drosophila melanogaster
Source: FlyBase phenotype annotations (phenotypic class, or the anatomical structure affected)
Aspect: phenotypic class

A phenotype that is a reduction in the ability of males to produce fertilized eggs as a result of mating, but only to > 50% of wild-type.

Genes whose perturbation gives this phenotype (54):
- asRNA:TS15 (antisense RNA:testis-specific 15): asRNA:TS15<KO> PMID:27516619
- bsc (bent scutellars): bsc<3>
- bur (burgundy): bur<1>
- Cby (Chibby): Cby<1> PMID:22508513
- Cep97 (Centrosomal protein 97kDa): Cep97<Δ> PMID:37729913
- CG10137 (uncharacterized protein): Cep104<Δ> PMID:37729913
- crm (cramped): crm<2>
- dsh (dishevelled): dsh<1> PMID:31391193
- dsx (doublesex): dsx<GAL4> PMID:20454565
- exi (exigous): exi<1>
- Fmr1 (Fragile X messenger ribonucleoprotein 1): Fmr1<Δ113M> PMID:25908854; Fmr1<Δ50M> (dominant) PMID:25908854
- Haspin (haspin): Haspin<128> PMID:32750047
- kno (knobbyhead): kno<1>
- knon (knotted onions): knon<MI10492> PMID:28335714
- lncRNA:CR43306 (long non-coding RNA:CR43306): lncRNA:CR43306<KO> PMID:27516619
- lncRNA:CR43356 (long non-coding RNA:CR43356): lncRNA:DREAMer<KO> PMID:27516619
- lncRNA:CR43414 (long non-coding RNA:CR43414): lncRNA:CR43414<KO> PMID:27516619
- lncRNA:CR43484 (long non-coding RNA:CR43484): lncRNA:CR43484<KO> PMID:27516619
- lncRNA:CR43802 (long non-coding RNA:CR43802): lncRNA:CR43802<KO> PMID:27516619
- lncRNA:CR43848 (long non-coding RNA:CR43848): lncRNA:CR43848<KO> PMID:27516619
- lncRNA:CR43852 (long non-coding RNA:CR43852): lncRNA:CR43852<KO> PMID:27516619
- lncRNA:CR43862 (long non-coding RNA:CR43862): lncRNA:CR43862<KO> PMID:27516619
- lncRNA:CR45362 (long non-coding RNA:CR45362): lncRNA:CR45362<KO> PMID:33720346
- lncRNA:CR45670 (long non-coding RNA:CR45670): lncRNA:CR45670<KO> PMID:27516619
- lncRNA:CR45727 (long non-coding RNA:CR45727): lncRNA:CR45727<KO> PMID:27516619
- lncRNA:TS17: lncRNA:TS17<KO> PMID:27516619
- lncRNA:TS18 (long noncoding RNA: testis-specific 18): lncRNA:TS18<KO> PMID:27516619
- lncRNA:TS26 (long noncoding RNA: testis-specific 26): lncRNA:TS26<KO> PMID:27516619
- lncRNA:TS27 (long noncoding RNA: testis-specific 27): lncRNA:TS27<KO> PMID:27516619
- mama (maternal metaphase arrest): mama<1>
- mir-316 (mir-316 stem loop): mir-316<KO> PMID:33176138
- mt:CoII (mitochondrial Cytochrome c oxidase subunit II): mt:CoII<G177S> (temperature conditional) PMID:27481326
- mud (mushroom body defect): mud<4> (progressive) PMID:40738488
- narya (narya): narya<JJ6> PMID:37124137; narya<G4> PMID:37124137
- OdsH (Ods-site homeobox): OdsH<0> PMID:15232104
- PAPLA1 (Phosphatidic Acid Phospholipase A1): PAPLA1<2> PMID:28422159; PAPLA1<1> PMID:28422159
- Pearl (Pearl): Pearl<1>
- Polr2A (RNA polymerase II subunit A): Polr2A<14>; Polr2A<21>; Polr2A<27>; 1 more
- porin (porin): porin<EY02333> PMID:20110367
- Pos (Poseidon): Pos<Δ1bp> PMID:34626117
- PRY (polycystine-related-Y): PRY<G54.7> PMID:32098759; PRY<G54.1> PMID:32098759
- Rbp4 (RNA-binding protein 4): Rbp4<1>
- Rcd-1r (Rcd-1 related): Rcd-1r<Δ4bp> PMID:34626117
- rt (rotated abdomen): rt<P> PMID:2830671
- sbr (small bristles): sbr<2>
- shl (shorter legs): shl<1>
- Sirt6 (Sirtuin 6): Sirt6<bck-L1> PMID:35233942; Sirt6<bck-L2> PMID:35233942
- split-thorax (split thorax): split-thorax<1>
- Su(Ste):CR41533 (Suppressor of Stellate:CR41533): Su(Ste)<unspecified> PMID:16219792
- ttm50 (tiny tim 50): ttm50<Gp99> PMID:17435247
- twg (twisted genitals): twg<1>
- vilya (vilya): vilya<826> PMID:37124137
- wam (wampa): wam<KO> (dominant) PMID:32387369
- y (yellow): y<260-13> PMID:17247082

Identifier: FBcv:0000006
Parent terms: is a semi-fertile; is a male fertile
